# NCI-H838

Organism: Homo sapiens
Source: Enrichr library DepMap CRISPR GeneDependency CellLines 2023
Set type: genes whose CRISPR knockout reduces the fitness of a cancer cell line
Resource: https://depmap.org/

Genes (307):
ACSL3, ADAT3, ADSS2, AGAP9, AKR7A3, ALG10B, AMY2A, ANKRD17, ARF1, ARF6, ARHGEF7, ARMC5, ARPC2, ASCC3, ASF1A, ASH2L, ATIC, ATP23, ATXN10, BAMBI, BAP1, BARD1, BBLN, BCAR1, BCS1L,
BECN1, BET1, BHLHE41, BMAL2, BRAT1, BRCA1, BTAF1, BTBD9, C16orf86, C1D, C3orf38, C9orf78, CACYBP, CAD, CCND3, CDK6, CDS2, CEP55, CERS2, CFAP276, CHTF8, CHTOP, CIT, CKAP2, CLEC18B,
CLK2, CNN2, CNOT9, COG4, COX10, COX6B1, COXFA4, CPAMD8, CRK, CRYGD, CSDE1, CSH2, CTC1, CTDNEP1, CUL2, CWC25, DCP2, DDA1, DHODH, DHX29, DLST, DNAI7, DNAJC13, DPY30, DRG1,
DUXA, EDC4, EEFSEC, EFNA3, ELMO2, ENO1, ENSA, EXOC4, EXOC8, EXT1, EXTL3, FADD, FAM222B, FAM50A, FAM91A1, FERMT2, FGFR1, FKBP1A, FOXM1, FPGS, GART, GLRX3, GMNN, GOLGA8N, GPATCH1,
GPI, GSDMA, H2AC21, H3-3B, HAP1, HAPLN2, HBS1L, HEXIM1, HMGN1, HNRNPA1, HOXD13, IDH3A, IFITM2, IGF1R, IGLON5, ILK, IMPDH2, INHBE, INTS13, INTS14, INTS15, IPPK, ISCA1, ITGAV, ITGB5,
KATNB1, KCNJ9, KCTD10, KDSR, KGD4, KIF14, KIFBP, KRAS, LCE1B, LCE3C, LENG1, LENG8, LLPH, LMNA, LMNB1, LRRC37A3, LSM12, LYSMD1, MAEA, MARCHF5, MARK2, MCMBP, MED7, MESD, METTL15,
MIB1, MIX23, MKRN1, MMACHC, MON2, MPRIP, MRE11, MRPL50, MRPS27, MRPS35, MRPS7, MT2A, MTHFD1, MTR, MZT2A, NAA35, NACA2, NAMPT, NCOA4, NDUFA6, NDUFB4, NFATC2IP, NFE2L2, NFE2L3, NFYA,
NIPBL, NISCH, NKAPD1, NME2, NMNAT1, NSMCE1, NSMCE2, NUP58, ODR4, OR6C6, OST4, PAK2, PAQR6, PAXIP1, PDCD6IP, PDCL3, PFAS, PIK3R4, PKN2, PNISR, POC1A, POLR1G, POLR3D, POT1, PPCS,
PPP6C, PRAMEF18, PRDM10, PRDX2, PRPF39, PRRC2A, PRUNE1, PSTK, PTK2, PTMS, PTPN1, PTTG1, PYURF, RAB10, RAB7A, RBIS, RBM18, RCOR2, REV3L, RFK, RHBDF1, RMND5A, RNF40, RPIA, RPL41,
RRAGC, RRP36, RSPH9, RSRC2, RTRAF, RTTN, SCG5, SEPHS2, SINHCAF, SLC25A38, SLC25A5, SLC33A1, SLC3A2, SLC4A7, SLC6A8, SLC7A5, SMARCA2, SMPD4, SNRNP48, SOWAHC, SP3, SPCS1, SPNS1, SSPN, STN1,
STT3A, STX4, TADA2A, TAF1D, TDG, TEN1, TFAP4, THOC6, TIPARP, TLN1, TMSB10, TMX2, TOR2A, TPRKB, TRMT6, TSEN34, TSPYL5, TUBD1, TUFM, TUT7, UAP1, UBA5, UBA6, UBAP2L, UBE2H,
UBE2V1, UBIAD1, UFC1, UFL1, UFM1, UMPS, UQCR10, UQCR11, UQCRB, USP14, USP18, UTP14A, UXS1, VCL, VPS16, VPS4A, WAC, WAPL, WDR26, WDR73, WWTR1, XRCC2, XYLT2, YAP1, YPEL1,
ZBTB7A, ZC3H13, ZC3H3, ZNF236, ZNF468, ZNF638, ZNHIT1
